Lesch Nyhan syndrome
Homo sapiens, Enrichr library Rare Diseases AutoRIF Gene Lists

Set type: genes associated with a disease
Resource: https://amp.pharm.mssm.edu/geneshot/

Genes (104):
HLA-A, LMX1A, COMT, CAD, DRD1, TAT, LYN, HPRT1, BAX, SLC22A12, ADORA2A, DRD2, DBH, G6PD, HTR1A, XDH, MAL, MPG, NAPRT, ADORA1, TG, HTR2C, BDNF, CASP3, YY1,
CHAT, GAA, EN1, CFTR, PDE10A, RHD, CYP11B1, AGA, SOD1, HMGA1, DRD5, NUCLEOLIN, WNT4, PRKN, HLA-DRB1, SBDS, KY, PF4, SLC2A9, HMOX1, GFAP, C2, GLA, ADRB2, CAST,
SCD, GPI, PRTFDC1, F9, ABCG2, APRT, CGA, CTNNB1, RECK, ADORA2B, SRI, GALT, MAOA, ADSL, MPI, PNP, PRPS1, NOS1, PITX3, PIP, NDP, NGF, BAD, IMPDH1, GAL,
HTR7, EN2, GCA, APOB, RAPGEF3, NTS, SLC2A1, APP, PGD, BORA, LPL, POLE, WNT1, CA2, TNF, BOLL, BCL11B, CTNS, ADA, DEK, HPR, F10, MAPK1, HLA-B, MAOB,
PKD2, POMC, MAK, DMD
